# negative regulation of lipid storage

Organism: Rattus norvegicus
Source: Gene Ontology annotations
Aspect: biological process
Evidence codes: IDA direct assay; IEA electronic annotation; IMP mutant phenotype; ISO sequence orthology; ISS sequence or structural similarity

Any process that decreases the rate, frequency or extent of lipid storage. Lipid storage is the accumulation and maintenance in cells or tissues of lipids, compounds soluble in organic solvents but insoluble or sparingly soluble in aqueous solvents. Lipid reserves can be accumulated during early developmental stages for mobilization and utilization at later stages of development.

Genes annotated directly (9):
- Abcg1 (ATP binding cassette subfamily G member 1): involved in, IEA; ISO
- Fxn (frataxin): involved in, IMP PMID:24751525; IMP PMID:29223733
- Itgav (integrin subunit alpha V): involved in, IEA; ISO
- Itgb3 (integrin subunit beta 3): involved in, IEA; ISO
- Lep (leptin): involved in, IDA PMID:17024416
- Mup4l1 (major urinary protein 4 like 1): involved in, ISS
- Nfkbia (NFKB inhibitor alpha): acts upstream of, ISO
- Pparg (peroxisome proliferator-activated receptor gamma): involved in, IDA (occurs in heart) PMID:29695452; IEA; ISO
- Ptpn2 (protein tyrosine phosphatase, non-receptor type 2): involved in, ISS; ISO

Genes annotated directly: involved in, ISO (4):
- Clstn3 (calsyntenin 3)
- Crp (C-reactive protein)
- Mir138-1 (microRNA 138-1)
- Mir138-2 (microRNA 138-2)

Further genes annotated to more specific terms (8):
- Ces1d (carboxylesterase 1D)
- Mir146a (microRNA 146a)
- Nr1h2 (nuclear receptor subfamily 1, group H, member 2)
- Nr1h3 (nuclear receptor subfamily 1, group H, member 3)
- Ppara (peroxisome proliferator activated receptor alpha)
- Trem2 (triggering receptor expressed on myeloid cells 2)
- Ttc39b (tetratricopeptide repeat domain 39B)
- Ttc39d (tetratricopeptide repeat domain 39D)

Identifier: GO:0010888
Parent terms: is a regulation of lipid storage; is a negative regulation of cellular process; is a negative regulation of lipid localization
Regulates: negatively regulates lipid storage
Child terms with annotated genes: negative regulation of cholesterol storage (9); negative regulation of triglyceride storage (1)
